Relations of Homo sapiens GSG1L in curated interaction databases, through Pathway Commons

GSG1L interacts with LXN (IntAct/BioGRID) [PMID 25416956]; MAL (IntAct/BioGRID) [PMID 32296183].